# protein carrier activity

Organism: Canis lupus familiaris
Source: Gene Ontology annotations
Aspect: molecular function
Evidence codes: IBA biological aspect of ancestor; IEA electronic annotation

Directly binding to a protein and delivering it either to an acceptor molecule or to a specific location.

Genes annotated directly (2):
- GET4 (guided entry of tail-anchored proteins factor 4): enables, IBA; IEA
- ANKRD13C (ankyrin repeat domain 13C): enables, IBA; IEA

Genes annotated directly: contributes to, IEA (4):
IFT140 IFT27 WDR19 WDR35

Genes annotated directly: enables, IEA (10):
- GET3 (guided entry of tail-anchored proteins factor 3, ATPase)
- WRAP53 (WD repeat containing antisense to TP53)
- DUSP16 (dual specificity phosphatase 16)
- CDON (cell adhesion associated, oncogene regulated)
- CRLF1 (cytokine receptor like factor 1)
- BAG6 (BAG cochaperone 6)
- GPR45 (G protein-coupled receptor 45)
- PEX19 (peroxisomal biogenesis factor 19)
- CLU (clusterin)
- GAS1 (growth arrest specific 1)

Further genes annotated to more specific terms (33):
- IPO9 (importin 9)
- DAXX (death domain associated protein)
- EMC2 (ER membrane protein complex subunit 2)
- TIMM22 (translocase of inner mitochondrial membrane 22)
- ASF1A (anti-silencing function 1A histone chaperone)
- SMARCAD1 (SWI/SNF-related, matrix-associated actin-dependent regulator of chromatin, subfamily a, containing DEAD/H box 1)
- TIMM10 (translocase of inner mitochondrial membrane 10)
- OXA1L (OXA1L mitochondrial inner membrane protein)
- APLF (aprataxin and PNKP like factor)
- PEX6 (peroxisomal biogenesis factor 6)
- TTC1 (tetratricopeptide repeat domain 1)
- PFDN2 (prefoldin subunit 2)
- LOC481017 (ER membrane protein complex subunit 2-like)
- COX18 (cytochrome c oxidase assembly factor COX18)
- PFDN5 (prefoldin subunit 5)
- EMC9 (ER membrane protein complex subunit 9)
- EMC6 (ER membrane protein complex subunit 6)
- MMGT1 (membrane magnesium transporter 1)
- PEX1 (peroxisomal biogenesis factor 1)
- SUPT16H (SPT16 homolog, facilitates chromatin remodeling subunit)
- PRDM12 (PR/SET domain 12)
- SPTY2D1 (SPT2 chromatin protein domain containing 1)
- HIRIP3 (HIRA interacting protein 3)
- ATP13A1 (ATPase 13A1)
- EMC3 (ER membrane protein complex subunit 3)
- EMC8 (ER membrane protein complex subunit 8)
- MYD88 (MYD88 innate immune signal transduction adaptor)
- CHAF1A (chromatin assembly factor 1 subunit A)
- VPS72 (vacuolar protein sorting 72 homolog)
- AIP (aryl hydrocarbon receptor interacting protein)
- EMC4 (ER membrane protein complex subunit 4)
- TIMM9 (translocase of inner mitochondrial membrane 9)
- VBP1 (VHL binding protein 1)

Identifier: GO:0140597
Synonyms: protein carrier chaperone
Parent terms: is a molecular carrier activity
Child terms with annotated genes: membrane insertase activity (11); unfolded protein holdase activity (7); membrane protein dislocase activity (3); histone chaperone activity (12)
